Sminthopsis gilberti: curated Gene Ontology annotations
Source: UniProt-GOA
Evidence codes: ISS sequence or structural similarity

mitochondrial inner membrane (cellular component, GO:0005743)
- MT-CYB (Cytochrome b): located in, ISS
